# vacuolar membrane

Organism: Macaca mulatta
Source: Gene Ontology annotations
Aspect: cellular component
Further genes annotated only to more specific terms: 333
Evidence codes: IBA biological aspect of ancestor; IEA electronic annotation

The lipid bilayer surrounding the vacuole and separating its contents from the cytoplasm of the cell.

Genes annotated directly: is active in, IBA (8):
NPRL2 SLC36A1 SLC36A2 SLC36A3 SLC36A4 VPS41 WDR24 WDR59

Genes annotated directly: located in, IEA (9):
SLC12A9, ABCC13, SLC22A17, MTMR2, TMEM138, LOC114677611, SBF2, LAMTOR2, ATP6V0C

Identifier: GO:0005774
Parent terms: is a bounding membrane of organelle; part of vacuole
Child terms with annotated genes: autophagosome membrane (53); vacuolar proton-transporting V-type ATPase complex (28); PAS complex (3); Ragulator complex (7); lytic vacuole membrane (287); vacuolar HOPS complex (2)
